abolished tRNA (guanine(9)-N(1))-methyltransferase activity
Schizosaccharomyces pombe, PomBase single-locus phenotype annotations

A molecular function phenotype in which tRNA (guanine(9)-N(1))-methyltransferase activity is absent.

Identifier: FYPO:0002764
Synonyms: tRNA (guanine(9)-N(1))-methyltransferase activity abolished
Parent terms: is a abolished catalytic activity; is a abnormal tRNA (guanine(9)-N(1))-methyltransferase activity

Genes whose perturbation gives this phenotype (1):
- trm10 (tRNA m(1)G methyltransferase Trm10): trm10-D207N (amino_acid_mutation, Not assayed or wild type, Enzyme assay data) PMID:24081582; trm10-74-M4 (amino_acid_mutation, Not assayed or wild type, Enzyme assay data) PMID:24081582; trm10-Q118A (amino_acid_mutation, Not assayed or wild type, Enzyme assay data) PMID:24081582; 3 more
